Organism: Xenopus tropicalis
Source: Alliance of Genome Resources disease annotations
Evidence codes: IEA electronic annotation

Associated genes (1):
- col6a2 (collagen, type VI, alpha 2): implicated via orthology, IEA based on COL6A2 (Hsa)

Disease: Bethlem myopathy 1A
A Bethlem myopathy that has material basis in heterozygous mutation in the COL6A1 gene on chromosome 21q22.
Identifier: DOID:0061198
Synonyms: BTHLM1A
Parent terms: is a Bethlem myopathy; is a autosomal dominant disease
